Gene list: CAL54 KIDNEY
Species: Homo sapiens
Database: Enrichr library Cancer Cell Line Encyclopedia
Set type: genes highly expressed in a cancer cell line relative to other lines
Resource: https://portals.broadinstitute.org/ccle/home

Genes (117):
- ABCA12 (ATP binding cassette subfamily A member 12)
- ACHE (acetylcholinesterase (Yt blood group))
- ACMSD (aminocarboxymuconate semialdehyde decarboxylase)
- AGPAT4-IT1 (AGPAT4 intronic transcript 1)
- ALPK3 (alpha kinase 3)
- BCO2 (beta-carotene oxygenase 2)
- BEAN1 (brain expressed associated with NEDD4 1)
- BHMT2 (betaine--homocysteine S-methyltransferase 2)
- CCDC191 (coiled-coil domain containing 191)
- CCDC198 (coiled-coil domain containing 198)
- CCM2L (CCM2 like scaffold protein)
- CCR10 (C-C motif chemokine receptor 10)
- CDH16 (cadherin 16)
- CFAP69 (cilia and flagella associated protein 69)
- CLASP1 (cytoplasmic linker associated protein 1)
- CLEC4E (C-type lectin domain family 4 member E)
- COL4A3 (collagen type IV alpha 3 chain)
- CPM (carboxypeptidase M)
- CPNE7 (copine 7)
- CRYM (crystallin mu)
- CTTNBP2 (cortactin binding protein 2)
- CX3CL1 (C-X3-C motif chemokine ligand 1)
- CXCL5 (C-X-C motif chemokine ligand 5)
- CYP27A1 (cytochrome P450 family 27 subfamily A member 1)
- CYS1 (cystin 1)
- DCAF12L1 (DDB1 and CUL4 associated factor 12 like 1)
- DCDC2 (doublecortin domain containing 2)
- DNAH7 (dynein axonemal heavy chain 7)
- DYNC2LI1 (dynein cytoplasmic 2 light intermediate chain 1)
- EBF4 (EBF transcription factor 4)
- EFCAB12 (EF-hand calcium binding domain 12)
- EGOT (eosinophil granule ontogeny transcript)
- ELFN1 (extracellular leucine rich repeat and fibronectin type III domain containing 1)
- ENTREP2 (endosomal transmembrane epsin interactor 2)
- GCC2 (GRIP and coiled-coil domain containing 2)
- HABP2 (hyaluronan binding protein 2)
- HLF (HLF transcription factor, PAR bZIP family member)
- HNF1B (HNF1 homeobox B)
- HOGA1 (4-hydroxy-2-oxoglutarate aldolase 1)
- IQUB (IQ motif and ubiquitin domain containing)
- IRAK2 (interleukin 1 receptor associated kinase 2)
- ITGB3 (integrin subunit beta 3)
- KANSL1L (KAT8 regulatory NSL complex subunit 1 like)
- KCNJ16 (potassium inwardly rectifying channel subfamily J member 16)
- KCNJ8 (potassium inwardly rectifying channel subfamily J member 8)
- KCP (kielin cysteine rich BMP regulator)
- KIF12 (kinesin family member 12)
- KL (klotho)
- KLHDC7A (kelch domain containing 7A)
- LOC100129098 (uncharacterized LOC100129098)
- LOC100133311
- LOC100422737
- LOC100506421
- LOC100506498
- LOC100507288
- LOC100652952
- LOC284080
- LOC285943
- LOC339400
- LRRC37A3 (leucine rich repeat containing 37 member A3)
- LRRK2 (leucine rich repeat kinase 2)
- LRRN4 (leucine rich repeat neuronal 4)
- LRSAM1 (leucine rich repeat and sterile alpha motif containing 1)
- MIOX (myo-inositol oxygenase)
- MMP11 (matrix metallopeptidase 11)
- MMP24 (matrix metallopeptidase 24)
- MMP7 (matrix metallopeptidase 7)
- MTMR10 (myotubularin related protein 10)
- MYOM3 (myomesin 3)
- NPR1 (natriuretic peptide receptor 1)
- NR1H4 (nuclear receptor subfamily 1 group H member 4)
- NUDCD3 (NudC domain containing 3)
- PAPLN (papilin, proteoglycan like sulfated glycoprotein)
- PAX8 (paired box 8)
- PDZK1IP1 (PDZK1 interacting protein 1)
- PJVK (pejvakin)
- PKHD1 (PKHD1 ciliary IPT domain containing fibrocystin/polyductin)
- PLA2R1 (phospholipase A2 receptor 1)
- PLEKHH2 (pleckstrin homology, MyTH4 and FERM domain containing H2)
- PPP1R1A (protein phosphatase 1 regulatory inhibitor subunit 1A)
- RARRES2 (retinoic acid receptor responder 2)
- RRAD (RRAD, Ras related glycolysis inhibitor and calcium channel regulator)
- RSPH14 (radial spoke head 14 homolog)
- SALL1 (spalt like transcription factor 1)
- SERPINA6 (serpin family A member 6)
- SHC2 (SHC adaptor protein 2)
- SHISA9 (shisa family member 9)
- SLC17A1 (solute carrier family 17 member 1)
- SLC17A3 (solute carrier family 17 member 3)
- SLC22A2 (solute carrier family 22 member 2)
- SLC24A1 (solute carrier family 24 member 1)
- SLC2A2 (solute carrier family 2 member 2)
- SLC34A2 (solute carrier family 34 member 2)
- SMTNL2 (smoothelin like 2)
- SPAG17 (sperm associated antigen 17)
- SPATA6L (spermatogenesis associated 6 like)
- SPTBN1 (spectrin beta, non-erythrocytic 1)
- SST (somatostatin)
- STAT1 (signal transducer and activator of transcription 1)
- SULT1C2 (sulfotransferase family 1C member 2)
- TCN2 (transcobalamin 2)
- THNSL2 (threonine synthase like 2)
- TMEM163 (transmembrane protein 163)
- TMEM245 (transmembrane protein 245)
- TRIM55 (tripartite motif containing 55)
- TSGA10 (testis specific 10)
- TTLL6 (tubulin tyrosine ligase like 6)
- UGT2A3 (UDP glucuronosyltransferase family 2 member A3)
- UNC5CL (unc-5 family C-terminal like)
- VCAM1 (vascular cell adhesion molecule 1)
- VPS41 (VPS41 subunit of HOPS complex)
- WSB1 (WD repeat and SOCS box containing 1)
- WSCD1 (WSC domain sialate O sulfotransferase 1)
- XK (X-linked Kx blood group antigen, Kell and VPS13A binding protein)
- ZMIZ2 (zinc finger MIZ-type containing 2)
- ZNF474 (zinc finger protein 474)
- ZNF853 (zinc finger protein 853)
